Organism: Homo sapiens
Source: miEAA, miRTarBase mature

microRNAs (3):
- hsa-miR-124-3p
- hsa-miR-34a-5p
- hsa-miR-204-5p

microRNA set: BIRC2
